Disease: Large forehead
Species: Homo sapiens
Database: DisGeNET, all sources
UMLS: C1839783
Class: Finding

Score 0.1 to 0.3 (14):
- ATRX (ATRX chromatin remodeler)
- BMPR1A (bone morphogenetic protein receptor type 1A)
- FLNA (filamin A)
- FMR1 (fragile X messenger ribonucleoprotein 1)
- MEIS2 (Meis homeobox 2)
- PTEN (phosphatase and tensin homolog)
- SRC (SRC proto-oncogene, non-receptor tyrosine kinase)
- AMMECR1 (AMMECR nuclear protein 1)
- CAMTA1 (calmodulin binding transcription activator 1)
- RNF125 (ring finger protein 125)
- HS6ST2 (heparan sulfate 6-O-sulfotransferase 2)
- STRADA (STE20 related adaptor alpha)
- ARID2 (AT-rich interaction domain 2)
- SUMF1 (sulfatase modifying factor 1)
